# hereditary fructose intolerance syndrome

Organism: Mus musculus
Source: Alliance of Genome Resources disease annotations
Evidence codes: IEA electronic annotation

A carbohydrate metabolic disorder characterized by recurrent vomiting, abdominal pain, and hypoglycemia that may be fatal after introduction of fructose or sucrose to the diet that has material basis in homozygous or compound heterozygous mutation in the aldolase B gene (ALDOB) on chromosome 9q31.

Associated genes (1):
- Aldob (aldolase B, fructose-bisphosphate): implicated via orthology, IEA based on ALDOB (Hsa)

Identifier: DOID:9869
Synonyms: ALDOB deficiencies; ALDOB Deficiency; ALDOB-RELATED CONDITION; aldolase B deficiencies; Aldolase B Deficiency; fructosaemia
Parent terms: is a syndrome; is a Fructose Metabolism, Inborn Errors
